GO term: negative regulation of centriole replication
Species: Xenopus tropicalis
Database: Gene Ontology annotations
Description: Any process that stops, prevents, or reduces the frequency, rate or extent of centriole replication.
Identifier: GO:0046600
Synonyms: down regulation of centriole replication; down-regulation of centriole replication; downregulation of centriole replication
Parent terms: is a negative regulation of centrosome duplication; is a regulation of centriole replication; is a negative regulation of organelle assembly
Regulates: negatively regulates centriole replication
Aspect: biological process
Evidence codes: IBA biological aspect of ancestor; IEA electronic annotation

Genes annotated directly (2):
- cdk5rap2 (CDK5 regulatory subunit associated protein 2): involved in, IBA
- saxo6 (stabilizer of axonemal microtubules 6): acts upstream of or within, IEA
